Organism: Dictyostelium discoideum
Source: Gene Ontology annotations
Aspect: biological process
Evidence codes: IBA biological aspect of ancestor; IMP mutant phenotype

Genes annotated directly (1):
- ifkA (GCN2 subfamily protein kinase): involved in, IMP PMID:12697064

Genes annotated directly: involved in, IBA (5):
- pirA (component of SCAR regulatory complex)
- DDB_G0288551 (PUF domain-containing protein)
- DDB_G0283275 (hypothetical protein)
- DDB_G0279487 (GCN1-like protein)
- DDB_G0270580 (UPF0558 protein)

Further genes annotated to more specific terms (38):
abcF3, DDB_G0283301, DDB_G0270386, DDB_G0287757, febA, DDB_G0285531, DDB_G0284475, abcF4, pufA, DG1040, DDB_G0268642, DDB_G0269628, ddx6, rpl13a, ifkC, DDB_G0293328, DDB_G0274959, eIF3s9, DDB_G0295843, ifkB, gpbB, rpl5, DDB_G0292914, DDB_G0277761, DDB_G0279309,
DDB_G0283065, eIF5b, DDB_G0292240, abcF1, sepsecs, srp9, DDB_G0285529, eIF3s12, DDB_G0289333, guf1, eIF4g, DDB_G0268244, DDB_G0281363

GO term: regulation of translation
Any process that modulates the frequency, rate or extent of the chemical reactions and pathways resulting in the formation of proteins by the translation of mRNA or circRNA.
Identifier: GO:0006417
Synonyms: regulation of protein anabolism; regulation of protein biosynthesis; regulation of protein formation; regulation of protein synthesis
Parent terms: is a post-transcriptional regulation of gene expression; is a regulation of protein metabolic process
Regulates: regulates translation
Child terms with annotated genes: regulation of translational initiation (17); regulation of translational elongation (8); translational readthrough (2); negative regulation of translation (21); regulation of translation in response to stress (2); positive regulation of translation (6); regulation of cytoplasmic translation (3)
